resistance to chemicals: decreased (acetate)
Candida albicans SC5314, Candida Genome Database phenotype annotations

Parent terms: is a resistance to chemicals: decreased

Genes whose perturbation gives this phenotype (2):
- CAALFM_C208100WA (uncharacterized protein): overexpression, homozygous diploid, classical genetics PMID:27121326
- ERG11 (sterol 14-demethylase): unspecified, unknown ploidy, classical genetics, mutant shows increased sensitivity to carboxylates acetate, propionate, and benzoate (sodium acetate PMID:9869573
